MPO Gene-Phenotype Associations
Organism: Mus musculus (genes given as human orthologs)
Source: Harmonizome
observed phenotypes of transgenic mice collected from mouse phenotyping studies

PIGR (abnormal immunoglobulin transcytosis; any anomaly in the process of transporting immunoglobulin, via transcytosis, from one side of a cell to the other; occurs in epithelial cells and other cell types (Mammalian Phenotype Ontology, MP_0010223))
APOB, NPRL3, SHROOM3, SLIT3 (herniated liver; protrusion of any portion of the liver from its normal anatomical position (Mammalian Phenotype Ontology, MP_0010912))
ITPR3 (low sweet preference; subjects demonstrate a low predilection for sweet tasting substances over other offered substances (Mammalian Phenotype Ontology, MP_0012347))
LIF, MCL1 (abnormal embryo attachment; any anomaly in the process whereby the blastocyst anchors to the uterine luminal epithelium and cannot be dislodged by flushing (Mammalian Phenotype Ontology, MP_0009666))
FBN1, NF1, NKX3-2, CCN3, SOX11 (enlarged chest; wider diameter, or distended chest cavity (Mammalian Phenotype Ontology, MP_0001267))
CHRD, NKX2-5, TBX1 (small pharynx; reduced size of the passage between the mouth and the posterior nares and the larynx and esophagus (Mammalian Phenotype Ontology, MP_0004554))
EYA1, FOXI1, HOXA1, PAX2, SIX1, TBX1 (absent cochlea; absence or agenesis of the spiral-shaped bony canal in the inner ear containing the hair cells that transduce sound (Mammalian Phenotype Ontology, MP_0003147))
CBY1, DNAH5, PFDN1, SPEF2, TP73, TTLL1 (sinus inflammation)
NPC1 (endometrium atrophy; acquired diminution of the size of the uterine endometrium, associated with wasting as from death and reabsorbtion of cells, diminished cellular proliferation, decreased cellular volume, pressure, ischemia, malnutrition, reduced function or malfunction, or hormonal changes (Mammalian Phenotype Ontology, MP_0009359))
ARFRP1, PELO, TLN1 (absent extraembryonic coelom; absence of the fluid-filled spaces formed within the mass of extraembryonic mesoderm that later fuse to become a large extraembryonic cavity (Mammalian Phenotype Ontology, MP_0011209))
EN1, OTX1, SUZ12, UNC5C (increased inferior colliculus size; enlargement of the paired inferior eminence of the mesencephalic tectum (Mammalian Phenotype Ontology, MP_0000777))
ADGRA2, EMX2, NR2E1, PAX6 (abnormal pallium development; anomaly in the progression of the formation of the roof region of the telencephalon (Mammalian Phenotype Ontology, MP_0004171))
EFNB1, HDAC8, MSX2 (frontal bone foramen; presence of a hole in the bone forming the forehead and roof of the eye orbit (Mammalian Phenotype Ontology, MP_0004378))
CCNI (increased podocyte apoptosis; increase in the number of podocytes undergoing programmed cell death; podocyte apoptosis is an early step in the pathophysiological progression to proteinuria and glomerulosclerosis (Mammalian Phenotype Ontology, MP_0011282))
LYST, SLC24A5 (abnormal hair shaft melanin granule shape; the form of pigment polymers in the hair shaft differs compared to controls (Mammalian Phenotype Ontology, MP_0009273))
TCF15 (absent dermatome; absence of the mesoderm that is derived from the somite that is fated to become the dermis (Mammalian Phenotype Ontology, MP_0012248))
FOXI1, SLC26A4 (enlarged vestibular saccule; enlarged size of the cavity between the semicircular canals and the cochlea of the inner ear (Mammalian Phenotype Ontology, MP_0004316))
LEPR, MAS1, SLC12A1 (increased creatinine clearance; increased rate of the process in which creatine is removed from the blood via renal filtration and its constituent parts degraded (Mammalian Phenotype Ontology, MP_0005557))
CHD7, OVOL2 (abnormal optic eminence morphology; any structural anomaly of the embryonic structure that gives rise to the corneal ectoderm (Mammalian Phenotype Ontology, MP_0006305))
GFRA2, PHOX2A (abnormal submandibular ganglion morphology; any structural anomaly of the ganglion associated with the lingual nerve that provides postsynaptic fibers to the submandibular and sublingual glands (Mammalian Phenotype Ontology, MP_0001035))
SLC5A2 (abnormal bladder urine volume; any anomaly in the amount of space occupied by urine in the bladder (Mammalian Phenotype Ontology, MP_0011923))
LMX1B (abnormal limb position; anomaly in the location of the limbs on the body relative to other body parts or axes (Mammalian Phenotype Ontology, MP_0012000))
DACT1, DLG1, PAX2, PGD (absent vagina; Aplasia of the vagina. (Human Phenotype Ontology, HP_0003250))
FGF10, FGFR2, LHX3, NOG (absent adenohypophysis; absence of the anterior part of the pituitary that secretes a variety of hormones (Mammalian Phenotype Ontology, MP_0008320))
HHAT (diencephalon hypoplasia; underdevelopment or decreased size, usually due an increased number of cells in the rostral portion of the brain stem (Mammalian Phenotype Ontology, MP_0012092))
COL2A1, GLI2, NKX3-2, TWSG1 (persistence of notochord tissue; failure of notochord tissue to differentiate into the vertebral primordia during development resulting in the presence of notochord tissue at later stages than it is normally seen (Mammalian Phenotype Ontology, MP_0004711))
CCDC88A (abnormal olfactory bulb subventricular zone morphology; any structural anomaly of the region of mitotically active layer of cells surrounding the lateral brain ventricles that consists of migrating neuroblasts, astrocytes and transitory amplifying progenitor cells, that produce neurons that migrate to the olfactory bulb (Mammalian Phenotype Ontology, MP_0009952))
ENPP1, FBN1, GBA1, KCNJ1, KIFAP3, SLC12A1 (abnormal skin turgor; anomaly in the ability of the skin to resist deformation; influential factors include dehydration and age (Mammalian Phenotype Ontology, MP_0003652))
CFTR, CLDN15 (enlarged ileum; increased size of the portion of the small intestine that extends from the jejunum to the colon (Mammalian Phenotype Ontology, MP_0009483))
PITPNA, RBP2, SLC19A3, SLC23A1 (abnormal vitamin absorption; any anomaly in the ability to take in any of a group of organic substances, present in food, that are essential to normal metabolism (Mammalian Phenotype Ontology, MP_0001671))
